peptide binding
Arabidopsis thaliana, Gene Ontology annotations

Binding to a peptide, an organic compound comprising two or more amino acids linked by peptide bonds.

Identifier: GO:0042277
Parent terms: is a binding
Aspect: molecular function
Evidence codes: IDA direct assay; IEA electronic annotation; IPI physical interaction

Genes annotated directly (15):
- AT1G72180 (Leucine-rich receptor-like protein kinase family protein): enables, IDA PMID:25324386; IPI with AGI_LocusCode:AT5G47485 PMID:25324386; IPI with AT1G47485 PMID:25324386
- AT2G23780 (RING/U-box superfamily protein): enables, IPI with RALFL22, RALF23 PMID:30514814
- AT2G25790 (Leucine-rich receptor-like protein kinase family protein): enables, IPI with CLE45 PMID:23910659
- AT3G24240 (Leucine-rich repeat receptor-like protein kinase family protein): enables, IPI with RGF5 PMID:27001831; IPI with AT3G60650 PMID:27001831; IPI with RGF1 PMID:27001831; IPI with RGF2 PMID:27001831; 4 more
- AT4G08850 (Leucine-rich repeat receptor-like protein kinase family protein): enables, IDA PMID:34535661
- AT4G26540 (Leucine-rich repeat receptor-like protein kinase family protein): enables, IPI with RGF5 PMID:27001831; IPI with AT3G60650 PMID:27001831; IPI with RGF1 PMID:27001831; IPI with RGF2 PMID:27001831; 4 more
- AT5G48940 (Leucine-rich repeat transmembrane protein kinase family protein): enables, IPI with RGF5 PMID:27001831; IPI with AT3G60650 PMID:27001831; IPI with RGF1 PMID:27001831; IPI with RGF2 PMID:27001831; 3 more
- AT5G56040 (Leucine-rich receptor-like protein kinase family protein): enables, IPI with RGF1 PMID:27229311; IEA
- BAM3 (Leucine-rich receptor-like protein kinase family protein): enables, IPI with CLE45 PMID:28607033
- ER: enables, IPI with EPF2 PMID:26083750; IPI with STOMAGEN PMID:26083750
- LRR XI-23 (Leucine-rich receptor-like protein kinase family protein): enables, IPI with AT4G37295 PMID:30581155
- LRX3 (Leucine-rich repeat (LRR) family protein): enables, IPI with RALFL22, RALF23 PMID:30514814
- PEPR2 (PEP1 receptor 2): enables, IDA PMID:20179141
- TMM (Leucine-rich repeat (LRR) family protein): enables, IPI with STOMAGEN PMID:26083750
- XIP1 (Leucine-rich repeat transmembrane protein kinase family protein): enables, IPI with AGI_LocusCode:AT5G47485 PMID:25324386; IPI with AT2G23440 PMID:25324386; IPI with AT5G66815 PMID:25324386; IPI with AT1G47485 PMID:25324386
